# myoblast

Organism: Danio rerio
Source: FishEnrichr library Phenotype GeneRIF Predicted zscore
Set type: genes predicted for the term from their co-expression with genes already linked to it

Genes (103):
kri1, med27, metap2b, dhx16, fzd7b, ezh2, smarca4a, hoxb1a, elavl1a, aurka, tp53, wnt5b, nipblb, selenoh, cyp26a1, sec13, polr1d, ryk, sulf1, id1, alcamb, unga, sae1, snu13b, arf5,
ripply1, nkx2.7, gspt1l, snai1a, nucleolin, tbx16, greb1, msgn1, nup62l, etv4, bmp2b, myf5, rax, rbmx, hes3, arf1, ccnd1, tdgf1, meox1, ruvbl1, prim1, her1, nom1, ruvbl2, her7,
lamb1a, cers2b, vox, actl6a, prps1a, fbl, lama1, slc43a1a, olig4, pes1, foxi1, sox3, dkc1, mespba, sox21a, ssrp1a, cdk2, ror2, rps19, fzd7a, her8a, efnb2b, dld, ttk, fgf8a,
hspb1, nop10, apela, ybx1, ncaph, cdkn1ca, gata5, cyp2aa9, nusap1, rac1a, hcfc1a, dvl2, smyd5, bms1, snw1, irx7, gar1, wls, pnn, esco2, hes6, hells, smo, hdac1, dpy30,
cdx4, nog1, fgf3
